Organism: Homo sapiens
Source: Enrichr library Rare Diseases AutoRIF ARCHS4 Predictions
Set type: genes associated with a disease
Resource: https://amp.pharm.mssm.edu/geneshot/

Genes (200):
SEPTIN10, SMO, IGF2, HS2ST1, GPC3, DHCR7, MICALL1, PODXL, ITIH2, CTNNA1, DSG2, CACHD1, HNRNPA1, SENP3, MDK, POLDIP2, YAP1, EPHB4, FLNB, RYK, ILF3, FKBP10, SLC39A7, IGDCC3, RCC1,
IGF2BP3, TCF3, ACIN1, ZMYM3, NKD1, NOTUM, VAV2, RPS10, SEMA4G, CYP11A1, RELN, NYNRIN, COL26A1, NME2, ZNF205, NT5DC2, MMP15, TRIP10, OBSL1, PHB1, SPINDOC, KIF26A, COL2A1, PLXNA1, HDLBP,
COL4A6, NR5A1, AJUBA, CD276, IGF2BP1, SERPINH1, PACSIN3, SP5, ADAMTS7, ACSS3, ZNF219, NONO, AFDN, WWC2, ASAP3, NFATC4, IGFBP1, NACC1, FDXR, FIGNL2, GPC4, IPO5, GPT2, BPIFB2, SLC12A4,
MAZ, SELENON, TRIM28, FGFR1, GPC6, NFE2L1, SMARCA1, SMARCC1, MLEC, LOC102724560, SSRP1, ADAMTS19, AHCY, LGR5, FGD1, PTBP1, TRIP6, TMEM63B, IGF2BP2, PKDCC, SLC6A8, ISYNA1, KHSRP, SCARB1, QPRT,
SMARCD1, RTKN, ETV4, MTA1, B4GALT2, CSNK1E, CUL7, SLC39A14, SERPINA5, TEAD4, KDELR1, MYH10, PAICS, LRP5, CBX2, LAMC1, AMOTL1, PDIA6, TEAD2, ICMT, EPOP, GTF3C1, FSCN1, ROR2, DHCR24,
ADGRG6, FBXL19, ZMYND19, SH3PXD2B, PLCG1, TENM3, NECTIN2, TRIM71, CHD4, RRBP1, STRN4, PTPN13, AXIN2, SLC16A1, ZNF503, CTNND1, EPB41L2, DUSP9, HMGA2, COL4A5, UBFD1, LZTS2, ZBTB12, RCC2, IPO7,
RCOR2, SLC1A5, ADGRL2, FGFR4, TM9SF4, TEAD3, LAPTM4B, ERF, PDIA4, ZNF282, NOMO1, PTMS, WDR5, KDM1A, KHDRBS1, RAC3, KIRREL1, GIPC1, COL27A1, UBA1, DAG1, TBC1D16, PTK7, TTYH3, NXN,
HSPD1, MATN3, CRLF1, CARM1, FBN3, RPL27, LGR4, COL18A1, MDFI, LAMB1, LIN28B, JPT2, LMNB2, MEX3D, RAB17, ADRA2C, PTPRK, NID1, FZD7, DOCK1, CDK16, GANAB, CCDC183, HMX1, PRDX6

Set: Bifid nose
